rheumatic myocarditis
Danio rerio, Alliance of Genome Resources disease annotations

Identifier: DOID:8481
Synonyms: active rheumatic fever with myocarditis; acute rheumatic carditis; acute rheumatic myocarditis; Rheumatic degeneration of myocardium; rheumatic fever with myocarditis; rheumatoid myocarditis
Parent terms: is a rheumatic heart disease; is a bacterial infectious disease; is a myocarditis
Evidence codes: IEA electronic annotation

Associated genes (6):
- gsna (gelsolin a): marker via orthology, IEA based on GSN (Hsa)
- gsnb (gelsolin b): marker via orthology, IEA based on GSN (Hsa)
- icam3 (intercellular adhesion molecule 3): marker via orthology, IEA based on ICAM1 (Hsa)
- sele (selectin E): marker via orthology, IEA based on SELE (Hsa)
- vcam1a (vascular cell adhesion molecule 1a): marker via orthology, IEA based on VCAM1 (Hsa)
- vcam1b (vascular cell adhesion molecule 1b): marker via orthology, IEA based on VCAM1 (Hsa)
